Gene list: absent ribs
Species: Mus musculus (genes given as human orthologs)
Database: Harmonizome dataset MPO Gene-Phenotype Associations
Description: A developmental anomaly with absence of one or more ribs. (Human Phenotype Ontology, HP_0000921)
Link: http://www.informatics.jax.org/searches/Phat.cgi?id=MP:0000151
Set type: phenotype
Association: gene-phenotype associations from phenotyping studies of knockout mice
Measurement: association by various assays depending on phenotype

Genes (7):
- AXIN1 (axin 1)
- CDX1 (caudal type homeobox 1)
- MSGN1 (mesogenin 1)
- HOXB6 (homeobox B6)
- WDR35 (WD repeat domain 35)
- RIPPLY2 (ripply transcriptional repressor 2)
- UNCX (UNC homeobox)
